Organism: Homo sapiens
Source: Enrichr library Rummagene transcription factors
Set type: gene sets mined from supplementary tables of open-access papers
Resource: https://rummagene.com/

Genes (12):
- MYO10 (myosin X)
- CXCL10 (C-X-C motif chemokine ligand 10)
- MT2A (metallothionein 2A)
- GFAP (glial fibrillary acidic protein)
- TGM2 (transglutaminase 2)
- CXCL9 (C-X-C motif chemokine ligand 9)
- AQP4 (aquaporin 4)
- HOPX (HOP homeobox)
- MT1X (metallothionein 1X)
- COL9A2 (collagen type IX alpha 2 chain)
- ATP5ME (ATP synthase membrane subunit e)
- SLC14A1 (solute carrier family 14 member 1 (Kidd blood group))

Gene list: PMC5441080-12974 2017 Article 879.nxml--Log2 Ratio LPS Vs Saline IRF6
Study: PMC5441080
